regulation of apoptotic process (GO:0042981)
Saccharomyces cerevisiae, YeastEnrichr library GO Biological Process 2018

Set type: genes annotated to a Gene Ontology biological process

Genes (11):
STM1, DUN1, FYV10, BMH1, BMH2, STE20, NDI1, AIF1, RCK1, RAD53, SNO1
